Organism: Homo sapiens
Source: Enrichr library Rare Diseases AutoRIF Gene Lists
Set type: genes associated with a disease
Resource: https://amp.pharm.mssm.edu/geneshot/

Genes (108):
PCNA HSD17B1 TBXA2R NCOR1 ZFY HSD17B2 SOX9 NR2F1 ASAH1 NCOA1 STAT6 SHH NANOG PPARGC1A MAGEB1 IGF1 CTNNB1 IRS1 HNF4A POMC NODAL SOX10 NR2C2 PRL SRC
NR5A2 LHX9 SOAT1 MRAP HESX1 SOX2 NR4A1 MAMLD1 LIPE SF1 IL1RAPL1 CD14 DAB2 RORA NR5A1 NR0B2 HSD3B2 WT1 SOX3 STRA8 WNT4 CYP11A1 PPIA MC2R SRY
NR6A1 FOXL2 AKR1B1 CCNB2 HSD3B1 FABP6 STAR TNF STAT5B PBX1 EMX2 PTS CYP11B1 CITED2 TRRAP BCR KAT2A CILP STAT5A ERBB2 CYP17A1 WTIP OSCP1 POU5F1 ESR2
MAGEB4 GATA4 PTGDS PGC ACD VDR CRH CYP21A2 CYP11B2 HSD11B2 CYP19A1 PTER LHX4 NR1H3 ACTB NR4A2 ESR1 NR0B1 SCARB1 GATA2 GK TES NSF PTGS2 FGF9
TCF3 SRF NR2C1 SIK1 HNF1A HSD11B1 MECP2 EGF

Gene set: Dosage-sensitive sex reversal
